Relations of Homo sapiens ICMT-DT in MSigDB transcription factor motif sets, through Pathway Commons

ICMT-DT has its expression controlled by BPTF; NR3C1; NRF1; PTF1A.